Gene list: Aquagenic pruritus
Species: Homo sapiens
Database: Enrichr library Rare Diseases AutoRIF Gene Lists
Set type: genes associated with a disease
Resource: https://amp.pharm.mssm.edu/geneshot/

Genes (10):
- CD63 (CD63 molecule)
- CFTR (CF transmembrane conductance regulator)
- CIC (capicua transcriptional repressor)
- EPO (erythropoietin)
- ITCH (itchy E3 ubiquitin protein ligase)
- JAK2 (Janus kinase 2)
- MTOR (mechanistic target of rapamycin kinase)
- NEB (nebulin)
- NPY (neuropeptide Y)
- VIP (vasoactive intestinal peptide)
